Phenotype: Inlet ventricular septal defect
Species: Homo sapiens
Database: Human Phenotype Ontology gene annotations
Description: A ventricular septal defect that involves the inlet of the right ventricular septum immediately inferior to the AV valve apparatus.
Identifier: HP:0011622
Synonyms: Atrioventricular canal type ventricular septal defect; Type 3 ventricular septal defect
Parent terms: is a Ventricular septal defect

Genes with this phenotype in their diseases (1):
- IFT56 (intraflagellar transport 56): biliary, renal, neurologic, and skeletal syndrome (OMIM:619534, 1/6)
